Organism: Homo sapiens
Source: Enrichr library Rummagene signatures
Set type: gene sets mined from supplementary tables of open-access papers
Resource: https://rummagene.com/

Labelled down (83):
- RELA (RELA proto-oncogene, NF-kB subunit)
- MATR3 (matrin 3)
- RUVBL2 (RuvB like AAA ATPase 2)
- SKP1 (S-phase kinase associated protein 1)
- SRSF9 (serine and arginine rich splicing factor 9)
- RAB6D (RAB6D, member RAS oncogene family)
- SMARCD1 (SWI/SNF related BAF chromatin remodeling complex subunit D1)
- USP16 (ubiquitin specific peptidase 16)
- UBA7 (ubiquitin like modifier activating enzyme 7)
- RPS23 (ribosomal protein S23)
- INSM1 (INSM transcriptional repressor 1)
- IRAK1 (interleukin 1 receptor associated kinase 1)
- SNX6 (sorting nexin 6)
- TRIM32 (tripartite motif containing 32)
- XRCC6 (X-ray repair cross complementing 6)
- RPS2 (ribosomal protein S2)
- TADA3 (transcriptional adaptor 3)
- RTF1 (RTF1 homolog, Paf1/RNA polymerase II complex component)
- PSMD7 (proteasome 26S subunit, non-ATPase 7)
- HIF1A (hypoxia inducible factor 1 subunit alpha)
- POLR2A (RNA polymerase II subunit A)
- TXNL1 (thioredoxin like 1)
- NME2 (NME/NM23 nucleoside diphosphate kinase 2)
- IMP3 (IMP U3 small nucleolar ribonucleoprotein 3)
- ZMIZ2 (zinc finger MIZ-type containing 2)
- HSPA8 (heat shock protein family A (Hsp70) member 8)
- TBL1Y (transducin beta like 1 Y-linked)
- RNF40 (ring finger protein 40)
- TRPV4 (transient receptor potential cation channel subfamily V member 4)
- RUNX1 (RUNX family transcription factor 1)
- ZNF207 (zinc finger protein 207)
- PARP10 (poly(ADP-ribose) polymerase family member 10)
- TMEM203 (transmembrane protein 203)
- YWHAQ (tyrosine 3-monooxygenase/tryptophan 5-monooxygenase activation protein theta)
- MECP2 (methyl-CpG binding protein 2)
- OTUD7B (OTU deubiquitinase 7B)
- SAP18 (Sin3A associated protein 18)
- NME1-NME2 (NME1-NME2 readthrough)
- LSM14A (LSM14A mRNA processing body assembly factor)
- SMAD1 (SMAD family member 1)
- SFPQ (splicing factor proline and glutamine rich)
- PRRX1 (paired related homeobox 1)
- ZNF710 (zinc finger protein 710)
- RAB11B (RAB11B, member RAS oncogene family)
- MAP3K5 (mitogen-activated protein kinase kinase kinase 5)
- NUP88 (nucleoporin 88)
- RAB6C (RAB6C, member RAS oncogene family)
- SREBF2 (sterol regulatory element binding transcription factor 2)
- POLDIP3 (DNA polymerase delta interacting protein 3)
- SPPL3 (signal peptide peptidase like 3)
- SNCA (synuclein alpha)
- RBM39 (RNA binding motif protein 39)
- PRRC2A (proline rich coiled-coil 2A)
- SMO (smoothened, frizzled class receptor)
- PRKRA (protein activator of interferon induced protein kinase EIF2AK2)
- TRIM31 (tripartite motif containing 31)
- RAB6A (RAB6A, member RAS oncogene family)
- PIM1 (Pim-1 proto-oncogene, serine/threonine kinase)
- MYD88 (MYD88 innate immune signal transduction adaptor)
- MED12 (mediator complex subunit 12)
- JUP (junction plakoglobin)
- PRKAR1A (protein kinase cAMP-dependent type I regulatory subunit alpha)
- SMAD6 (SMAD family member 6)
- POU6F2 (POU class 6 homeobox 2)
- SYT13 (synaptotagmin 13)
- PSMD2 (proteasome 26S subunit ubiquitin receptor, non-ATPase 2)
- NFKB2 (nuclear factor kappa B subunit 2)
- TP53INP2 (tumor protein p53 inducible nuclear protein 2)
- RALA (RAS like proto-oncogene A)
- TACO1 (translational activator of cytochrome c oxidase I)
- PBX1 (PBX homeobox 1)
- NOTCH3 (notch receptor 3)
- SIGMAR1 (sigma receptor chaperone 1)
- PIH1D1 (PIH1 domain containing 1)
- NME2P1 (NME2 pseudogene 1)
- PAWR (pro-apoptotic WT1 regulator)
- SSB (small RNA binding exonuclease protection factor La)
- NFE2L2 (NFE2 like bZIP transcription factor 2)
- SMARCA4 (SWI/SNF related BAF chromatin remodeling complex subunit ATPase 4)
- NEUROD1 (neuronal differentiation 1)
- PIR (pirin)
- TRIM9 (tripartite motif containing 9)
- TBL1X (transducin beta like 1 X-linked)

Gene set: PMC6547541-13059 2019 1713 MOESM2 ESM.xlsx-Betw DN-Unnamed 55
Study: PMC6547541
